Glucocorticoid Receptor Deficiency
Rattus norvegicus, Rat Genome Database disease ontology annotations

Identifier: DOID:9008669
Synonyms: beneficial body composition; Cortisol Resistance from Glucocorticoid Receptor Defect; GCCR; GCCR Deficiency; GCR Deficiency; Glucocorticoid Resistance
Parent terms: is a endocrine system disease; is a inherited metabolic disorder
Evidence codes: ISO sequence orthology

Genes annotated directly (1):
- Nr3c1 (nuclear receptor subfamily 3, group C, member 1): ISO from CTD; ISO from OMIM; ISO from ClinVar PMID:11589680
